GO term: mitochondrial RNA catabolic process
Species: Candida albicans SC5314
Database: Gene Ontology annotations
Description: The chemical reactions and pathways resulting in the breakdown of RNA transcribed from the mitochondrial genome and occurring in the mitochondrion.
Identifier: GO:0000957
Parent terms: is a mitochondrial RNA metabolic process; is a RNA catabolic process
Aspect: biological process
Evidence codes: IBA biological aspect of ancestor; IEA electronic annotation; IMP mutant phenotype

Genes annotated directly (2):
- MAM33 (Mam33p): involved in, IBA
- PET127 (Pet127p): acts upstream of or within, IMP PMID:35197365; IEA | involved in, IBA
